Organism: Nakaseomyces glabratus CBS 138
Source: Gene Ontology annotations
Aspect: biological process
Evidence codes: IMP mutant phenotype

Genes annotated directly (1):
- URA3 (orotidine-5'-phosphate decarboxylase): acts upstream of or within, IMP PMID:8181748

GO term: uracil biosynthetic process
The chemical reactions and pathways resulting in the formation of uracil, 2,4-dioxopyrimidine, one of the pyrimidine bases occurring in RNA, but not in DNA.
Identifier: GO:0046107
Synonyms: uracil anabolism; uracil biosynthesis; uracil formation; uracil synthesis
Parent terms: is a pyrimidine nucleobase biosynthetic process; is a uracil metabolic process
